Disease: primary ciliary dyskinesia 30
Species: Homo sapiens
Database: Alliance of Genome Resources disease annotations
Description: A primary ciliary dyskinesia that is characterized by autosomal recessive inheritance with outer dynein arm defect, recurrent upper and lower airway disease, bronchiectasis, nasal blockages, polyps, otitis media, and variable occurence of laterality defects and has material basis in homozygous mutation in the CCDC151 gene on chromosome 19p13.
Identifier: DOID:0110624
Synonyms: CILD30; ODAD3-RELATED CONDITION; primary ciliary dyskinesia 30, with or without situs inversus; primary ciliary dyskinesia 30 without situs inversus
Parent terms: is a primary ciliary dyskinesia
Evidence codes: IAGP association of genotype and phenotype; IEA electronic annotation

Associated genes (1):
- ODAD3 (outer dynein arm docking complex subunit 3): implicated via orthology, IEA based on Odad3 (Mmu) | implicated, IAGP
